# PMC4828918 F1

Organism: Homo sapiens
Source: Enrichr library PFOCR Pathways 2023
Set type: genes read from a pathway figure of a published paper
Resource: https://pfocr.wikipathways.org/

Genes (16):
- LRP6 (LDL receptor related protein 6)
- SMO (smoothened, frizzled class receptor)
- TAFAZZIN (tafazzin, phospholipid-lysophospholipid transacylase)
- APC (APC regulator of Wnt signaling pathway)
- LRP5 (LDL receptor related protein 5)
- SHH (sonic hedgehog signaling molecule)
- MTOR (mechanistic target of rapamycin kinase)
- GSK3B (glycogen synthase kinase 3 beta)
- EGFR (epidermal growth factor receptor)
- PEG3 (paternally expressed 3)
- PLAGL2 (PLAG1 like zinc finger 2)
- AXIN2 (axin 2)
- LRP1 (LDL receptor related protein 1)
- RHEB (Ras homolog, mTORC1 binding)
- NOTCH3 (notch receptor 3)
- AXIN1 (axin 1)

Study: PMC4828918
